# cardiac ventricle formation

Organism: Rattus norvegicus
Source: Gene Ontology annotations
Aspect: biological process
Evidence codes: IEA electronic annotation; ISO sequence orthology

The developmental process pertaining to the initial formation of a cardiac ventricle from unspecified parts. A cardiac ventricle receives blood from a cardiac atrium and pumps it out of the heart.

Genes annotated directly (3):
- Mef2c (myocyte enhancer factor 2C): acts upstream of or within, ISO | involved in, ISO
- Mesp1 (mesoderm posterior bHLH transcription factor 1): involved in, IEA; ISO
- Nkx2-5 (NK2 homeobox 5): acts upstream of or within, ISO

Further genes annotated to more specific terms (5):
- Hand1 (heart and neural crest derivatives expressed 1)
- Hand2 (heart and neural crest derivatives expressed 2)
- Notch1 (notch receptor 1)
- Smarcd3 (SWI/SNF related BAF chromatin remodeling complex subunit D3)
- Tbx5 (T-box transcription factor 5)

Identifier: GO:0003211
Parent terms: is a cardiac chamber formation; part of cardiac ventricle morphogenesis
Child terms with annotated genes: cardiac left ventricle formation (2); cardiac right ventricle formation (4)
